Relations of Homo sapiens GNB1 in MSigDB transcription factor motif sets, through Pathway Commons

GNB1 has its expression controlled by E4F1; GATA1; RELA; TFDP1; ZBTB14.